UTP-monosaccharide-1-phosphate uridylyltransferase activity
Macaca mulatta, Gene Ontology annotations

Catalysis of the reaction: UTP + a monosaccharide 1-phosphate = diphosphate + UDP-monosaccharide.

Identifier: GO:0051748
Synonyms: UDP-monosaccharide diphosphorylase activity; UDP-monosaccharide pyrophosphorylase activity
Parent terms: is a uridylyltransferase activity
Child terms with annotated genes: UTP:glucose-1-phosphate uridylyltransferase activity (1)
Aspect: molecular function
Evidence codes: IEA electronic annotation

Genes annotated directly (1):
- UGP2 (UDP-glucose pyrophosphorylase 2): enables, IEA
